# protein binding

Organism: Bos taurus
Source: Gene Ontology annotations
Aspect: molecular function
Further genes annotated only to more specific terms: 4459
Evidence codes: IPI physical interaction; ISS sequence or structural similarity; TAS traceable author statement

Binding to a protein.

Genes annotated directly (241):
- ABCA4 (ATP binding cassette subfamily A member 4): enables, IPI with CNGB1 PMID:10466724
- ACAN: enables, IPI with UniProtKB:P49747 PMID:17588949; IPI with UniProtKB:Q9UNA0 PMID:22406378
- ACE2: enables, IPI with UniProtKB:P0DTC2 PMID:34018203; IPI with UniProtKB:P0DTC2 PMID:34158856
- ACHE: enables, IPI with UniProtKB:Q810F0 PMID:11804574
- ACTB: enables, IPI with UniProtKB:Q4VW77 PMID:19692545; IPI with UniProtKB:P30021 PMID:22542975
- ACTR2: enables, IPI with WASL PMID:10219243; IPI with WASL PMID:10995436
- ACTR3 (actin related protein 3): enables, IPI with UniProtKB:Q60598 PMID:11018051; IPI with UniProtKB:O00401 PMID:11231575; IPI with UniProtKB:Q60598 PMID:11231575; IPI with UniProtKB:O00401 PMID:12732638; 3 more
- ADA: enables, IPI with UniProtKB:P27487 PMID:22001206
- ADAM10: enables, IPI with UniProtKB:F7BWT7 PMID:23035126; IPI with UniProtKB:P62080 PMID:23035126; IPI with UniProtKB:Q8QZY6 PMID:23035126; IPI with UniProtKB:Q8R3S2 PMID:23035126; 2 more
- ADAR: enables, IPI with UniProtKB:P19711-PRO_0000038033 (occurs in host cell cytoplasm) PMID:24500065
- AFM: enables, IPI with UniProtKB:P27467 PMID:26902720
- AHCYL1: enables, IPI with SLC4A4 PMID:24472682
- AHCYL2: enables, IPI with SLC4A4 PMID:24472682
- AHSG: enables, IPI with UniProtKB:P17931 PMID:2402511
- AKAP3 (A-kinase anchoring protein 3): enables, IPI with CABYR PMID:17928627
- AKT1: enables, IPI with UniProtKB:Q9R269 PMID:12244133
- ALB: enables, IPI with UniProtKB:O00602-PRO_0000009136 PMID:21037097; IPI with UniProtKB:P08603 PMID:21979047; IPI with UniProtKB:Q9BXI9-2 PMID:32041782
- AMIGO2: enables, IPI with VAMP2 PMID:20702699
- ANG: enables, IPI with UniProtKB:P13489 PMID:3064806
- ANXA2: enables, TAS PMID:18597635
- AP2A2: enables, IPI with UniProtKB:Q61548 PMID:10428863
- ARCN1: enables, IPI with UniProtKB:P23514 PMID:8858162
- ARF1 (ADP ribosylation factor 1): enables, IPI with UniProtKB:P62168 PMID:16470652
- ARL2: enables, IPI with TBCD PMID:17704193
- ARNT: enables, IPI with UniProtKB:A9YTQ3 PMID:28904176
- ARPC3: enables, IPI with WASF1 (occurs in oocyte) PMID:15581863
- ARRB1: enables, IPI with RHO PMID:11566136; IPI with CASR PMID:17623778; IPI with CYTH2 PMID:17623778
- ATP1A1: enables, IPI with FXYD1 PMID:12657675
- ATP1A2: enables, IPI with FXYD1 PMID:12657675
- ATP1A3: enables, IPI with FXYD1 PMID:12657675
- ATP1A4: enables, IPI with CAV1 (occurs in sperm; occurs in membrane raft) PMID:28833817
- ATP5F1A (ATP synthase F1 subunit alpha): enables, IPI with ATP5F1C PMID:7397110
- ATP5F1B (ATP synthase F1 subunit beta): enables, IPI with ATP5IF1 PMID:7397110; IPI with ATP5F1C PMID:7397110
- ATP5F1C: enables, IPI with ATP5F1B PMID:7397110; IPI with ATP5F1A PMID:7397110
- ATP5IF1: enables, IPI with UniProtKB:P62157 PMID:16341776; IPI with ATP5F1B PMID:7397110
- AVP: enables, IPI with AVP PMID:3417672; IPI with AVP PMID:7061422; IPI with AVP PMID:7204368
- B4GALT1: enables, IPI with UniProtKB:P29752 PMID:11419947; IPI with UniProtKB:P29752 PMID:11485999; IPI with UniProtKB:P29752 PMID:11916963; IPI with UniProtKB:P29752 PMID:12927542; 1 more
- BECN1: enables, IPI with UniProtKB:Q8UZC1 PMID:22933281; IPI with UniProtKB:Q8UZC1 PMID:23576498
- BEST2: enables, IPI with GLUL PMID:36289327
- BLOC1S6: enables, IPI with SNAP47 PMID:19546860; IPI with STX12 PMID:19546860; IPI with UniProtKB:P60880-1 PMID:19546860; IPI with UniProtKB:P60880-2 PMID:19546860; 2 more
- CALCRL: enables, IPI with UniProtKB:O60896 PMID:15613468
- CALM: enables, IPI with UniProtKB:Q92796 PMID:10026200; IPI with UniProtKB:P29476 PMID:11284722; IPI with UniProtKB:P48436 PMID:12810722; IPI with UniProtKB:P70425 (has input UniProtKB:Q3UKW2; part of positive regulation of neuron projection development) PMID:14662747; 35 more
- CAPZB: enables, IPI with MTPN PMID:15845376
- CASR: enables, IPI with ARRB1 PMID:17623778
- CAV3 (caveolin 3): enables, IPI with SLC8A1 PMID:12502561
- CCNA2: enables, IPI with UniProtKB:P24941 PMID:22940584
- CCT2: enables, IPI with UniProtKB:F1MWD3 PMID:20194787; IPI with UniProtKB:F1MWD3 PMID:21151115
- CCT5: enables, IPI with CCT7 PMID:20194787; IPI with CCT2 PMID:20194787; IPI with CCT7 PMID:21151115; IPI with CCT2 PMID:21151115
- CCT7: enables, IPI with UniProtKB:F1MWD3 PMID:20194787; IPI with UniProtKB:F1MWD3 PMID:21151115
- CEP290: enables, IPI with UniProtKB:Q3B820 PMID:22940612
- CFAP53: enables, IPI with PIERCE2, PIERCE1 (occurs in axoneme) PMID:34715025
- CHGA: enables, IPI with UniProtKB:Q9TU34 PMID:11584008
- CHGB: enables, IPI with UniProtKB:Q9TU34 PMID:11584008
- CLTA: enables, IPI with UniProtKB:O00291 PMID:15533940; IPI with UniProtKB:Q9JKY5 PMID:15533940
- CLTB (clathrin light chain B): enables, IPI with UniProtKB:O75146 PMID:11889126; IPI with UniProtKB:O00291 PMID:15533940; IPI with UniProtKB:Q9JKY5 PMID:15533940; IPI with UniProtKB:O00291 PMID:18790740; 1 more
- CLTC: enables, IPI with DNAJC6 PMID:11470803; IPI with DNAJC6 PMID:15502813
- CNGB1: enables, IPI with ABCA4 PMID:10466724; IPI with GNAT1 PMID:10466724; IPI with UniProtKB:P55203 PMID:10466724; IPI with NRM PMID:10466724; 1 more
- COL1A1: enables, IPI with UniProtKB:P55083 PMID:26601954
- COL2A1: enables, IPI with UniProtKB:P21941 PMID:20729554
- COPA: enables, IPI with COPB2 PMID:20579721; IPI with COPE PMID:20579721; IPI with COPB2 PMID:8858162; IPI with COPE PMID:8858162
- COPB2: enables, IPI with COPA PMID:20579721; IPI with COPA PMID:8858162
- COPE: enables, IPI with COPA PMID:20579721; IPI with COPA PMID:8858162
- COPG1: enables, IPI with UniProtKB:Q92538-1 PMID:19039328
- CPSF3: enables, IPI with UniProtKB:P03120 PMID:22617423
- CPSF4: enables, IPI with UniProtKB:P03120 PMID:22617423
- CREBL2: enables, IPI with UniProtKB:Q89582 PMID:16352405
- CRX: enables, IPI with UniProtKB:P54845 PMID:10887186; IPI with UniProtKB:P54845 PMID:15028672
- CRYAA: enables, IPI with CRYAB PMID:19651604
- CRYAB: enables, IPI with CRYAA PMID:19651604
- CSN2: enables, IPI with UniProtKB:O43464 PMID:10971580; IPI with UniProtKB:O43464-PRO_0000026946 PMID:17266347; IPI with UniProtKB:P0C0V0 PMID:18697939; IPI with UniProtKB:P0C0V0 PMID:20581825; 14 more
- CSN3: enables, IPI with UniProtKB:Q9RA63 PMID:22348341
- CSNK2B: enables, IPI with UniProtKB:Q4VW77 PMID:19692545
- CTNNB1: enables, IPI with RAPGEF2 PMID:10873669
- CTSH: enables, IPI with UniProtKB:P28325 PMID:8083219
- CTSS (cathepsin S): enables, IPI with UniProtKB:P28325 PMID:8083219
- CYTH2 (cytohesin 2): enables, IPI with ARRB1 PMID:17623778
- DAG1: enables, IPI with UniProtKB:P19137 PMID:16709410
- DCN: enables, IPI with UniProtKB:O18977 PMID:11322944
- DDB1: enables, IPI with UniProtKB:Q4VW77 PMID:19692545; IPI with UniProtKB:P30021 PMID:22542975; IPI with UniProtKB:P30021 (occurs in nucleoplasm) PMID:22542975
- DNAJC14: enables, IPI with UniProtKB:P19711-PRO_0000038031 PMID:11533209
- DNAJC3: enables, IPI with UniProtKB:P19525 PMID:8576172
- DNAJC5: enables, IPI with UniProtKB:Q80TN5 PMID:26198635; IPI with UniProtKB:Q9CWU2 PMID:26198635
- DNAJC6: enables, IPI with UniProtKB:P17427 PMID:11470803; IPI with CLTC PMID:11470803; IPI with HSPA8 PMID:12741832; IPI with UniProtKB:Q05193 PMID:12791276; 3 more
- DNASE1: enables, IPI with UniProtKB:P68135 PMID:17292833; IPI with UniProtKB:P68135 PMID:17470807; IPI with UniProtKB:P68135 PMID:19015515
- DNM1 (dynamin 1): enables, IPI with SYP PMID:20702699
- DPYSL2: enables, IPI with UniProtKB:Q8N3F8 PMID:20801876
- DYNLT1: enables, IPI with RHO PMID:10399916
- E1B705: enables, IPI with UniProtKB:Q89582 PMID:16352405
- ECE1: enables, IPI with PPP1R16B PMID:26806547
- EEF1A1: enables, IPI with UniProtKB:P19711-PRO_0000038035 PMID:11714969; IPI with UniProtKB:Q96662-PRO_0000038022 PMID:11714969
- EHD1 (EH domain containing 1): enables, IPI with UniProtKB:Q9UNF0 PMID:23596323
- ELN (elastin): enables, IPI with UniProtKB:Q9WVJ9 PMID:16478991; IPI with UniProtKB:P55083 PMID:26601954
- EP300 (E1A binding protein p300): enables, IPI with UniProtKB:K4P3M7 PMID:16760386
- EPB41L5: enables, IPI with UniProtKB:P82279 PMID:17920587
- F2: enables, IPI with UniProtKB:Q4W8J9 PMID:16230338
- FDX1: enables, IPI with FDXR PMID:11053423; IPI with FDXR PMID:15110249
- FDXR (ferredoxin reductase): enables, IPI with FDX1 PMID:11053423; IPI with FDX1 PMID:15110249; IPI with UniProtKB:P0A3E0 PMID:15110249
- FGB: enables, IPI with UniProtKB:P23142 PMID:7642629
- FGF1: enables, IPI with UniProtKB:P21802 PMID:1309608; IPI with UniProtKB:P21802-3 PMID:1309608
- FKBP4: enables, IPI with S100A1 PMID:14638689
- FMNL2: enables, IPI with TCP11L2 PMID:32017087
- FMOD: enables, IPI with UniProtKB:P08603 PMID:17293598
- FN1: enables, IPI with UniProtKB:Q15113 PMID:25286301
- FXYD1: enables, IPI with ATP1A2 PMID:12657675; IPI with UniProtKB:F1MR06 PMID:12657675; IPI with ATP1A1 PMID:12657675
- GAPDH: enables, IPI with TPPP PMID:17027006
- GFAP: enables, IPI with UniProtKB:Q96RG2 PMID:21418524
- GLUL: enables, IPI with BEST2 PMID:36289327
- GNAI1: enables, IPI with GNB1 PMID:20018744
- GNAT1: enables, IPI with CNGB1 PMID:10466724; IPI with RHO PMID:16892066; IPI with RHO PMID:23579341; IPI with PDE6G PMID:33007200; 2 more
- GNAT3: enables, IPI with RHO PMID:27458239
- GNB1: enables, IPI with NME2 PMID:12486123; IPI with GNAI1 PMID:20018744; IPI with GNG2 PMID:20018744
- GNG2: enables, IPI with GNB1 PMID:20018744
- GPX1: enables, IPI with UniProtKB:P37840 PMID:23507046
- GRB14 (growth factor receptor bound protein 14): enables, IPI with UniProtKB:P29973 PMID:20890309; IPI with UniProtKB:Q14028 PMID:20890309
- GRK1: enables, IPI with RCVRN PMID:7629115
- GRK2: enables, IPI with UniProtKB:Q13635 PMID:19502428; IPI with UniProtKB:Q9UBN7 PMID:22193721; IPI with UniProtKB:Q9Z2V5 PMID:22193721
- GUCA1A: enables, IPI with UniProtKB:P55203 PMID:10037711; IPI with TUBA4A PMID:10037711
- GUCY2D: enables, IPI with GUCA1A PMID:10037711; IPI with CNGB1 PMID:10466724
- H1-2: enables, IPI with UniProtKB:Q57V41 PMID:19895577
- HBA: enables, IPI with UniProtKB:P03129 PMID:12072504
- HSP90AA1: enables, IPI with UniProtKB:P29477 PMID:12855682; IPI with S100A1 PMID:14638689
- HSPA1A: enables, IPI with S100A1 PMID:14638689
- HSPA8: enables, IPI with DNAJC6 PMID:12741832; IPI with UniProtKB:Q05193 PMID:12791276; IPI with DNAJC6 PMID:17996706; IPI with UniProtKB:P13569 PMID:19878303; 2 more
- HSPD1: enables, IPI with UniProtKB:F1N588 PMID:23840630
- IGF2R: enables, IPI with UniProtKB:Q03405 PMID:12665524; IPI with UniProtKB:P06280 PMID:1332979; IPI with UniProtKB:P00747 PMID:20028034; IPI with PLG PMID:20028034; 2 more
- IL12A: enables, IPI with IL12B PMID:10213462
- IL12B: enables, IPI with IL12A PMID:10213462
- INHBA: enables, IPI with UniProtKB:O95633 PMID:17878677
- INS: enables, IPI with UniProtKB:A1S3N8 PMID:21749650; IPI with UniProtKB:P06213-2 PMID:23302862; IPI with UniProtKB:P06213 PMID:8452530; IPI with UniProtKB:P08069 PMID:8452530
- ITGAL: enables, IPI with UniProtKB:Q7BHI8 PMID:10603370
- ITGB2: enables, IPI with UniProtKB:Q7BHI8 PMID:10603370; IPI with UniProtKB:Q7BHI8 PMID:9895270
- ITPR1: enables, IPI with CHGA, CHGB PMID:11584008
- JUP: enables, IPI with DSG1 PMID:8188687
- KCNJ13: enables, IPI with RAB28 PMID:30228185
- KCNJ3: enables, IPI with KCNJ5 PMID:9765280
- KCNJ5: enables, IPI with KCNJ3 PMID:9765280
- LOC282340: enables, IPI with UniProtKB:P13489 PMID:10413501; IPI with UniProtKB:P17967 PMID:16368681; IPI with UniProtKB:Q80UW2 PMID:17389369
- LONP1: enables, IPI with UniProtKB:O15554 PMID:12198491; IPI with UniProtKB:Q96QG7 PMID:12890864
- LPL: enables, IPI with UniProtKB:Q99523 PMID:10085125; IPI with UniProtKB:Q6Q788 (part of very-low-density lipoprotein particle remodeling) PMID:16806135; IPI with UniProtKB:Q8IV16 PMID:29899144
- LTF: enables, IPI with UniProtKB:P27958-PRO_0000037570 PMID:12522210; IPI with UniProtKB:P27958-PRO_0000037569 PMID:9223490; IPI with UniProtKB:P27958-PRO_0000037570 PMID:9223490
- MAPT: enables, IPI with UniProtKB:P63104 PMID:10840038; IPI with S100B PMID:11264299; IPI with UniProtKB:P52824 (has input DGKQ) PMID:23091060
- MBP: enables, IPI with UniProtKB:P28482 PMID:18616943; IPI with UniProtKB:A2A121 PMID:20097902; IPI with UniProtKB:Q5S007 PMID:21658387; IPI with UniProtKB:Q5S007 PMID:22303461; 1 more
- MFAP2: enables, IPI with UniProtKB:P35555 PMID:15131124; IPI with UniProtKB:P35556 PMID:15131124
- MFAP5 (microfibril associated protein 5): enables, IPI with UniProtKB:P35555 PMID:15131124; IPI with UniProtKB:P35556 PMID:15131124
- MICALL1 (MICAL like 1): enables, IPI with UniProtKB:Q9UNF0 PMID:23596323
- MSR1: enables, IPI with LAP3, GAPDH, HSPA1A, HSP90AB1 PMID:11785981; IPI with UniProtKB:P04406, UniProtKB:P11142, UniProtKB:P04792 PMID:11785981; IPI with UniProtKB:P04406, UniProtKB:P04792, UniProtKB:P11142 PMID:11785981
- MTPN: enables, IPI with CAPZB PMID:15845376
- NCALD (neurocalcin delta): enables, IPI with PDE1A PMID:16470652
- NME2: enables, IPI with GNB1 PMID:12486123
- NPBWR1: enables, IPI with UniProtKB:Q8NG41 PMID:12118011
- NPC2: enables, IPI with UniProtKB:O35604 PMID:22065762
- NR5A1: enables, IPI with UniProtKB:O60869-1 PMID:10567391
- NRM: enables, IPI with CNGB1 PMID:10466724
- OCEL1: enables, IPI with UniProtKB:Q89582 PMID:16352405
- ODAD1: enables, IPI with PIERCE2, ODAD3 (occurs in axoneme) PMID:34715025; IPI with ODAD3, PIERCE1 (occurs in axoneme) PMID:34715025
- ODAD3 (outer dynein arm docking complex subunit 3): enables, IPI with PIERCE2, UniProtKB:F1N2N9 (occurs in axoneme) PMID:34715025; IPI with UniProtKB:F1N2N9, PIERCE1 (occurs in axoneme) PMID:34715025
- OXT: enables, IPI with OXT PMID:17192588; IPI with OXT PMID:7204368; IPI with OXT PMID:9139116
- P00766: enables, IPI with UniProtKB:P10184 PMID:6904299
- P00974: enables, IPI with UniProtKB:P20160 PMID:11994286; IPI with UniProtKB:P00760 PMID:24034223; IPI with UniProtKB:Q52V24 PMID:24034223
- P68432: enables, IPI with UniProtKB:O43463 PMID:10949293
- PABPC1: enables, IPI with UniProtKB:P15170 PMID:12489690
- PAEP: enables, IPI with UniProtKB:Q6UX01 PMID:17991420
- PAFAH1B1: enables, IPI with UniProtKB:O35264 PMID:10940388; IPI with UniProtKB:Q9ES39 PMID:10940388
- PDE1A: enables, IPI with NCALD PMID:16470652; IPI with UniProtKB:P62168 PMID:16470652; IPI with UniProtKB:P84076 PMID:16470652
- PDE6A: enables, IPI with GNAT1 PMID:33007200; IPI with PDE6G PMID:33007200; IPI with PDE6B PMID:33007200
- PDE6B: enables, IPI with GNAT1 PMID:33007200; IPI with PDE6G PMID:33007200; IPI with PDE6A PMID:33007200
- PDE6D: enables, IPI with RAB28 PMID:30228185
- PDE6G (phosphodiesterase 6G): enables, IPI with GNAT1 PMID:33007200; IPI with PDE6A PMID:33007200; IPI with PDE6B PMID:33007200
- PIERCE1: enables, IPI with ODAD3, UniProtKB:F1N2N9 (occurs in axoneme) PMID:34715025; IPI with CFAP53 (occurs in axoneme) PMID:34715025
- PIERCE2: enables, IPI with ODAD3, UniProtKB:F1N2N9 (occurs in axoneme) PMID:34715025; IPI with CFAP53 (occurs in axoneme) PMID:34715025
- PIK3CA: enables, IPI with PIK3R1 PMID:1322797; IPI with PIK3R2 PMID:8313896; IPI with PIK3R1 PMID:8313896
- PIK3R1: enables, IPI with UniProtKB:Q9ES52-1 PMID:10068665; IPI with UniProtKB:P09619 PMID:10336465; IPI with UniProtKB:P20339 PMID:15377662; IPI with UniProtKB:Q07666 PMID:7537265; 4 more
- PIK3R2: enables, IPI with PIK3CA PMID:8313896
- PLCG1: enables, IPI with UniProtKB:P48025 PMID:16410013; IPI with UniProtKB:O43561-2 PMID:16467851; IPI with UniProtKB:P15498 PMID:16467851; IPI with UniProtKB:P22681 PMID:16467851; 6 more
- PLG: enables, IPI with UniProtKB:P43025 PMID:12694198
- POLR2A: enables, IPI with POLR2B PMID:16769904; IPI with POLR2E PMID:16769904; IPI with POLR2B PMID:26789250; IPI with UniProtKB:O00267 PMID:26789250; 2 more
- POLR2B: enables, IPI with POLR2A PMID:16769904; IPI with POLR2A PMID:26789250; IPI with UniProtKB:O00267 PMID:26789250
- POLR2E: enables, IPI with POLR2A PMID:16769904; IPI with POLR2A PMID:26789250; IPI with POLR2A PMID:28892040
- PPID: enables, IPI with S100A1 PMID:14638689; IPI with UniProtKB:P35467 PMID:14638689; IPI with UniProtKB:P06703 PMID:20188096; IPI with UniProtKB:P07900 PMID:20188096; 2 more
- PPP1R16B: enables, IPI with ECE1 PMID:26806547
- PPP2CB: enables, IPI with TBCD PMID:12912990
- PPP3CA: enables, IPI with PPP3R1 PMID:1715244
- PPP4C (protein phosphatase 4 catalytic subunit): enables, IPI with UniProtKB:F1MRS1 PMID:10026142
- PRKACA: enables, IPI with UniProtKB:P63251 PMID:19765080
- PRKAR1A: enables, IPI with UniProtKB:P05132 PMID:15692043; IPI with UniProtKB:O43572 PMID:20159461; IPI with UniProtKB:P05132 PMID:21300294; IPI with UniProtKB:P05132 PMID:26278174; 1 more
- PRKAR2A: enables, IPI with UniProtKB:F1MEW3, PRKAR2B (occurs in brain) PMID:2561973; IPI with UniProtKB:P15146, PRKAR2B (occurs in brain) PMID:2561973
- PRKAR2B: enables, IPI with UniProtKB:F1MEW3, PRKAR2A (occurs in brain) PMID:2561973; IPI with PRKAR2A, UniProtKB:P15146 (occurs in brain) PMID:2561973
- PRKCA: enables, IPI with UniProtKB:P15924 PMID:18474624; IPI with UniProtKB:Q62083 PMID:7844141; IPI with UniProtKB:Q62083 PMID:9405395
- PRNP: enables, IPI with UniProtKB:P04156 PMID:21920025; IPI with UniProtKB:P04156 PMID:22285492
- PRPH2: enables, IPI with CNGB1 PMID:28325841
- PRSS1 (cationic trypsin): enables, IPI with UniProtKB:P01009 PMID:11057674; IPI with UniProtKB:P01009 PMID:12860985; IPI with UniProtKB:P01012 PMID:15488772; IPI with UniProtKB:P01009 PMID:16321984; 2 more
- PTGDS: enables, IPI with UniProtKB:P29128 PMID:15047795
- PTPN11: enables, IPI with UniProtKB:Q9QYY0 (occurs in aortic endothelial cell; part of cellular response to vascular endothelial growth factor stimulus) PMID:17178724
- RAB28: enables, IPI with KCNJ13 PMID:30228185; IPI with PDE6D PMID:30228185
- RAB5A: enables, IPI with UniProtKB:M0RDU0, UniProtKB:P42858 PMID:16476778
- RABGEF1: enables, IPI with UniProtKB:Q9UJY5 PMID:12505986
- RAC1: enables, IPI with SOD1 PMID:18219391
- RAPGEF2: enables, IPI with UniProtKB:Q02248 PMID:10873669; IPI with CTNNB1 PMID:10873669
- RCVRN: enables, IPI with GRK1 PMID:7629115
- RGS9: enables, IPI with GNB5 PMID:10051575
- RHO (rhodopsin): enables, IPI with DYNLT1 PMID:10399916; IPI with SAG PMID:16547131; IPI with GNAT1 PMID:16892066; IPI with SAG PMID:17360618; 5 more
- ROM1: enables, IPI with UniProtKB:P43250 PMID:20729810
- RPS27A: enables, IPI with UniProtKB:P0C6U8-PRO_0000338257 PMID:24531491
- S100A1: enables, IPI with UniProtKB:Q9CXW3 PMID:12042313; IPI with PPID PMID:14638689; IPI with HSPA1A PMID:14638689; IPI with HSP90AA1 PMID:14638689; 2 more
- S100A12: enables, IPI with UniProtKB:Q62151 PMID:10399917
- S100B: enables, IPI with UniProtKB:Q9CXW3 PMID:12042313; IPI with UniProtKB:Q15208 PMID:14661952; IPI with UniProtKB:O95259-2 PMID:20708613; IPI with UniProtKB:Q15208 PMID:9774336
- SAG: enables, IPI with RHO PMID:16547131; IPI with RHO PMID:17360618; IPI with RHO PMID:23604253
- SHC1: enables, IPI with UniProtKB:Q9QYY0 (occurs in aortic endothelial cell; part of cellular response to vascular endothelial growth factor stimulus) PMID:17178724
- SLC4A4: enables, IPI with AHCYL1 PMID:24472682; IPI with AHCYL2 PMID:24472682
- SLC8A1: enables, IPI with CAV3 PMID:12502561
- SMPD2: enables, IPI with UniProtKB:P31081 PMID:23840630
- SNAP25: enables, IPI with UniProtKB:Q704P2 PMID:16262657; IPI with STXBP1 PMID:17363971
- SNAP47: enables, IPI with BLOC1S6 PMID:19546860; IPI with UniProtKB:Q9UL45 PMID:19546860
- SOD1: enables, IPI with RAC1 PMID:18219391
- STX1A: enables, IPI with STXBP1 PMID:17363971
- STX4: enables, IPI with VAMP2 PMID:21926345
- STXBP1: enables, IPI with STX1A PMID:17363971; IPI with SNAP25 PMID:17363971
- SVIL: enables, IPI with UniProtKB:P35579 PMID:12202484; IPI with UniProtKB:P07313 PMID:12917436; IPI with UniProtKB:P68135 PMID:12917436; IPI with UniProtKB:Q7LZ83 PMID:12917436; 5 more
- SYP: enables, IPI with VAMP2 PMID:20702699
- TAOK3: enables, IPI with UniProtKB:Q89582 PMID:16352405
- TBCD: enables, IPI with PPP2CB PMID:12912990; IPI with ARL2 PMID:17704193
- TCP11L2: enables, IPI with UniProtKB:A0A3Q1LSX9 PMID:32017087
- TGFB1: enables, IPI with VIM PMID:19121313; ISS
- TNFRSF1A (TNF receptor superfamily member 1A): enables, IPI with UniProtKB:Q5VWQ8 PMID:15310755
- TNK2: enables, IPI with UniProtKB:Q9Y5X1 PMID:11799118
- TNPO1: enables, IPI with UniProtKB:P52293 PMID:20965181
- TPPP: enables, IPI with GAPDH PMID:17027006
- TRAPPC9: enables, IPI with UniProtKB:P19711-PRO_0000038035 (occurs in host cell endoplasmic reticulum membrane) PMID:20444997
- TST: enables, IPI with UniProtKB:P0A6F5 PMID:18418386
- TUBA4A: enables, IPI with UniProtKB:P90521 PMID:10026266; IPI with GUCA1A PMID:10037711
- UBB: enables, IPI with UniProtKB:O14964 PMID:20150893; IPI with UniProtKB:P38753 PMID:20150893; IPI with UniProtKB:P40343 PMID:20150893; IPI with UniProtKB:Q92783 PMID:20150893
- UPK1A: enables, IPI with UPK2 PMID:11256943; IPI with UniProtKB:P08191 PMID:11739641; IPI with UPK2 PMID:8530366
- UPK1B (uroplakin 1B): enables, IPI with UPK3A PMID:11256943; IPI with UPK3A PMID:8530366
- UPK2: enables, IPI with UPK1A PMID:11256943; IPI with UPK1A PMID:8530366
- UPK3A: enables, IPI with UPK1B PMID:11256943; IPI with UPK1B PMID:8530366
- VAMP2: enables, IPI with SYP (occurs in chromaffin granule membrane) PMID:20702699
- VIM: enables, IPI with TGFB1 PMID:19121313; IPI with UniProtKB:Q9BXN2 PMID:23674515
- WASF1: enables, IPI with UniProtKB:P00883 PMID:23495010
- WASL: enables, IPI with ACTR2 PMID:10219243; IPI with ACTR2 PMID:10995436; IPI with UniProtKB:Q60598 PMID:15169891
- ZP3: enables, IPI with ZP4 PMID:17894824
- ZP4: enables, IPI with UniProtKB:P48830 PMID:17894824

Genes annotated directly: enables, ISS (16):
CRTAP, CSNK2A1, ERCC1, ERCC2, ERCC3, FBXO6, IKZF3, KMT5A, NEFL, OS9, PDZD11, PEX16, PEX5, PPIB, SNX17, VWF

Shown not to apply (1):
- VAMP2 : enables, IPI with AMIGO2 PMID:20702699; IPI with SYP PMID:20702699

Identifier: GO:0005515
Synonyms: protein amino acid binding
Parent terms: is a binding
Child terms with annotated genes: SNARE binding (52); opsonin binding (10); complement binding (10); farnesylated protein binding (1); G-protein alpha-subunit binding (19); fibronectin binding (15); p53 binding (48); opsin binding (5); dystroglycan binding (5); signaling receptor binding (863); calmodulin binding (73); lamin binding (4); profilin binding (4); beta-catenin binding (69); cytoskeletal protein binding (675); transcription factor binding (323); Wnt-protein binding (22); growth factor binding (71); enzyme binding (1221); protein domain specific binding (302); cytokine binding (95); clathrin binding (32); cyclin binding (15); hemoglobin binding (8); GTP-dependent protein binding (11); beta-2-microglobulin binding (6); kininogen binding (1); heat shock protein binding (87); translation initiation factor binding (21); G-protein beta-subunit binding (21); ubiquitin-like protein binding (83); copper-dependent protein binding (1); GTPase activating protein binding (7); apolipoprotein binding (7); very-low-density lipoprotein particle binding (1); inhibin binding (1); nodal binding (3); co-receptor binding (5); histone binding (127); identical protein binding (1188); ATP-dependent protein binding (1); laminin binding (16); proteoglycan binding (17); angiostatin binding (3); phosphatidylinositol 3-kinase binding (17); insulin binding (1); insulin receptor substrate binding (10); transmembrane transporter binding (69); S100 protein binding (11); alpha-catenin binding (6); gamma-catenin binding (6); dynein light chain binding (6); dynein heavy chain binding (9); dynein intermediate chain binding (29); TRAIL binding (1); SMAD binding (48); virion binding (5); TAP binding (3); protein dimerization activity (783); calcium-dependent protein binding (46)
